# gamma DNA polymerase complex (GO:0005760)

Organism: Homo sapiens
Source: miEAA, GO Annotations indirect mature

microRNAs (26):
hsa-miR-127-5p, hsa-miR-221-3p, hsa-miR-26b-5p, hsa-miR-296-3p, hsa-miR-3065-5p, hsa-miR-3667-3p, hsa-miR-3928-5p, hsa-miR-421, hsa-miR-4443, hsa-miR-4778-3p, hsa-miR-484, hsa-miR-505-3p, hsa-miR-615-3p, hsa-miR-6515-5p, hsa-miR-6734-3p, hsa-miR-676-5p, hsa-miR-6780a-3p, hsa-miR-6806-3p, hsa-miR-6881-3p, hsa-miR-6894-5p, hsa-miR-7111-3p, hsa-miR-7154-3p, hsa-miR-7159-5p, hsa-miR-765, hsa-miR-766-5p,
hsa-miR-877-3p
